GPR26
Homo sapiens, miEAA, miRTarBase mature

microRNAs (64):
- hsa-miR-1226-3p
- hsa-miR-1236-3p
- hsa-miR-1250-3p
- hsa-miR-153-5p
- hsa-miR-1911-3p
- hsa-miR-197-3p
- hsa-miR-2110
- hsa-miR-2116-3p
- hsa-miR-3133
- hsa-miR-3155a
- hsa-miR-3155b
- hsa-miR-331-3p
- hsa-miR-3679-3p
- hsa-miR-374c-5p
- hsa-miR-4271
- hsa-miR-4279
- hsa-miR-4290
- hsa-miR-4292
- hsa-miR-4446-5p
- hsa-miR-4645-5p
- hsa-miR-4659a-5p
- hsa-miR-4659b-5p
- hsa-miR-4662a-5p
- hsa-miR-4667-5p
- hsa-miR-4673
- hsa-miR-4700-5p
- hsa-miR-4725-3p
- hsa-miR-4733-3p
- hsa-miR-4768-5p
- hsa-miR-4776-3p
- hsa-miR-484
- hsa-miR-488-3p
- hsa-miR-526b-5p
- hsa-miR-548b-3p
- hsa-miR-548l
- hsa-miR-548n
- hsa-miR-5590-5p
- hsa-miR-5696
- hsa-miR-579-3p
- hsa-miR-630
- hsa-miR-655-3p
- hsa-miR-660-3p
- hsa-miR-664a-3p
- hsa-miR-664b-3p
- hsa-miR-6773-3p
- hsa-miR-6780b-5p
- hsa-miR-6790-3p
- hsa-miR-6791-5p
- hsa-miR-6801-3p
- hsa-miR-6808-5p
- hsa-miR-6809-3p
- hsa-miR-6810-3p
- hsa-miR-6817-3p
- hsa-miR-6821-3p
- hsa-miR-6826-3p
- hsa-miR-6833-3p
- hsa-miR-6846-3p
- hsa-miR-6852-5p
- hsa-miR-6873-3p
- hsa-miR-6879-3p
- hsa-miR-6893-5p
- hsa-miR-711
- hsa-miR-8089
- hsa-miR-940
